Organism: Homo sapiens
Source: Enrichr library Rare Diseases AutoRIF Gene Lists
Set type: genes associated with a disease
Resource: https://amp.pharm.mssm.edu/geneshot/

Genes (10):
- ARC (activity regulated cytoskeleton associated protein)
- BRAF (B-Raf proto-oncogene, serine/threonine kinase)
- CASP3 (caspase 3)
- CD4 (CD4 molecule)
- FAS (Fas cell surface death receptor)
- MAP2K1 (mitogen-activated protein kinase kinase 1)
- PIP (prolactin induced protein)
- PTPN11 (protein tyrosine phosphatase non-receptor type 11)
- RAF1 (Raf-1 proto-oncogene, serine/threonine kinase)
- TNF (tumor necrosis factor)

Gene set: AIDS dysmorphic syndrome
